Gene list: 20436685-ST4-1
Species: Homo sapiens
Database: Harmonizome dataset GeneSigDB Published Gene Signatures
Study: PMID:20436685
Link: http://genesigdb.org/genesigdb/signaturedetail.jsp?signatureId=20436685-ST4-1
Set type: PubMedID
Association: gene-PubMedID associations by PubMedID of publication reporting gene signature
Measurement: association by data aggregation

Genes (780):
ABCA5 ABCE1 ABHD11 ABI1 ACACA ACAN ACE2 ACSM3 ACTN3 ACVR2B ADAM22 ADAM23 ADAM28 ADAMTS5 ADCY1 ADGRG1 ADGRG2 AGBL3 AGK AGO2 AGPAT5 AK2 AKAP8 AKR1C3 ALAS1
ALG13 ALG6 AMBRA1 AMT ANK3 ANKRA2 ANKRD6 ANP32A ANXA11 AP1S2 AP3S1 APBB2 APLP2 APOC1 APOE APPBP2 APPL2 AQP3 ARFGEF2 ARGLU1 ARHGAP12 ARHGAP19 ARHGAP22 ARHGAP8 ARHGEF9
ARID4B ARMCX5 ARPC2 ARSJ ASAP2 ASH2L ASPM ASPN ASRGL1 ASTN2 ATP2C1 ATP5MC2 ATP6V0E2 ATXN3 ATXN7L3B AUTS2 BAALC BANK1 BAZ2A BCAS3 BCKDHB BCL11A BCL11B BCL2L1 BCL2L13
BHMT BICD1 BID BIN1 BIRC5 BLOC1S1 BLTP3B BMX BOP1 BPNT2 BSDC1 BTG3 BUB3 C11ORF48 C14orf132 C1QA C2CD2 C3orf36 C5orf22 CA1 CA12 CACNA1I CALHM2 CAMSAP2 CAMTA1
CAPN2 CASC3 CASP10 CAT CBLL1 CCDC181 CCDC87 CCL18 CCNE1 CCNJ CCP110 CCT3 CCT6B CD44 CD52 CDC14A CDC14B CDC40 CDC42BPA CDC7 CDC73 CDK7 CDS1 CELF1 CELSR1
CELSR2 CEP112 CEP162 CEP350 CEP57 CES3 CFAP45 CFHR4 CHMP3 CHRNB2 CHST3 CIRSR CISD1 CLASP2 CLCN3 CLCN4 CLDN4 CLEC7A CLINT1 CLMN CLN5 COA1 COL21A1 COPS3 COX16
COX19 CP CPD CPM CPSF6 CRCP CREBBP CREBZF CRISP2 CRISP3 CRLF3 CRTAC1 CRYBB1 CRYBG1 CRYZL1 CSNK2A2 CST5 CTC-338M12.4 CTNND1 CUEDC1 CUEDC2 CUL4A CYB5A CYLD CYP17A1
DBI DCAF16 DCDC2 DCLK1 DDAH1 DDX19A DDX31 DDX52 DDX54 DENND2D DENND4B DEPTOR DFFB DGCR8 DGKD DHCR24 DLC1 DLEU1 DLG1 DLK1 DLX2 DNAH7 DNAJB12 DNAJC6 DNMBP
DOCK1 DOK1 DOK5 DPH5 DSP DUS4L DXO DYM DYNC2I1 E2F5 EDA2R EEF1B2P3 EFHC2 EHBP1 EHF EIF1AX EIF2AK1 EIF4EBP2 EIF4EBP3 ELF3 ELP4 EML2 EPCAM EPHX2 EPS8L2
ERBB4 ERP29 ERP44 ESR1 ETHE1 EXOC1 EXOC7 EXOSC7 EXPH5 EXT2 EZH2 FADS2 FAIM FAM107A FAM111A FAM13A FAM163A FAM171A1 FANCC FARP1 FBXO38 FER FKBP15 FKBP1A FNDC3A
FOLR1 FOXJ3 FRMPD4 FRY FUT4 FUT8 FUT9 FXYD2 GAB1 GABBR2 GABRE GAD1 GALNT1 GALNT12 GAPDH GAPVD1 GARRE1 GCLC GDF11 GEMIN8 GFPT1 GGA2 GIMAP5 GK GLS
GNA11 GNAL GNE GNLY GPLD1 GPR183 GPR37 GPR63 GRM8 GRSF1 GSE1 GSTA1 GSTA3 GTPBP3 GTPBP6 H2AC25 HADH HCG4 HDHD5 HEATR3 HIF1AN HIVEP2 HJURP HLA-DMB HLX
HMGA2 HMGN5 HMMR HNRNPA1 HNRNPD HNRNPDL HOXD13 HPS6 HRH1 HSD17B3 HSD17B6 HSD3BP2 HSDL2 HSP90AA1 HTATIP2 HTN3 ICE1 IDS IFT74 IFT81 IGF2R IL7R INHBB INSIG1 INSL3
INTS6 IPO4 IPO5 IPO7 IPO9 IRF6 IRF8 IRS1 ISCA1 JPT2 KAT5 KATNB1 KCNMA1 KCNMB2 KCNN4 KCNQ1 KCTD14 KDM5A KIAA0040 KIF13B KIZ KLHL20 KLHL27 KLHL4 KPNB1
KRAS L3MBTL1 LAMB2 LAMC1 LAMC2 LANCL2 LARP4B LARP6 LARS1 LCN2 LGR5 LILRB2 LMTK1 LRBA LRIG1 LRRC8B LSG1 LSM12 LSM4 LUC7L3 LY86 LYPD1 LYPLA2 MACIR MACROH2A1
MAGI2 MAK MAML1 MAP2K1 MAP6D1 MAP7 MAPK1 MAPK9 MARCHF3 MARK1 MATK MBD1 MBNL1 MBOAT2 MCAM MCCC2 MCM3 MCM5 MCMBP MDM2 MECOM MED14 MED25 MED9 MEF2C
MEIS1 METTL5 MFAP3L MFAP5 MFHAS1 MGAT3 MIA3 MIER2 MINDY3 MLF1 MLLT3 MMP7 MNS1 MON2 MPST MRNIP MRPL57 MRPS16 MS4A6A MSRA MTARC2 MTERF1 MTF2 MTHFSD MTM1
MTMR3 MTMR4 MYB MYEF2 MYH9 MYL10 MYO5C MYOF NASP NAV2 NBAS NBPF15 NBR2 NCALD NCK2 NCOA2 NCOA3 NCOA6 NCR3 NDRG4 NDST1 NEXN NFATC1 NIP7 NKTR
NOL9 NOX1 NPEPPS NUDT4 NUP205 NUP210 NUP37 NXF2B OAS2 OCA2 OFD1 OGDHL OGT OLFML2B OR2H1 ORAI2 ORAI3 OSGEP OTUB1 OVGP1 OXTR P3H3 PAIP1 PAK2 PAK3
PALM2AKAP2 PAM PAPSS2 PARP11 PAX8 PBK PC PCDHA9 PCGF3 PCID2 PCNP PCNT PCSK6 PDCD6 PDE8A PDLIM4 PDSS2 PEA15 PELI2 PEX7 PFKFB3 PFN2 PGGHG PHC1 PHC3
PHF24 PIEZO1 PIEZO2 PIH1D1 PIK3CG PIK3R1 PILRB PKD2L1 PKIA PKN1 PKNOX1 PKP4 PLAA PLAU PLCL1 PLXNC1 PMVK PNPLA4 POF1B POLD3 POLDIP3 POLE3 POLR3F POSTN POU5F1B
PPBPP2 PPFIBP2 PPIF PPM1A PPP2R3C PRC1 PRDM4 PRKACB PRKX PRPF19 PRPF40A PRPF6 PRPS1 PRPSAP1 PRSS22 PSMB10 PSMD5 PSPC1 PTAFR PTP4A1 PTPN4 PUM1 PVR PVRIG PVT1
PWP1 PXDN RAB22A RACGAP1 RAD17 RAG2 RAI2 RAP2B RARS1 RASGRP1 RB1CC1 RBBP6 RBM10 RBM26 RCL1 REPIN1 REST RETREG2 RGPD8 RGS1 RHCG RHOG RIBC2 RMC1 RMI1
RNF130 RNF43 RNU1-1 RPA2 RPF1 RPGR RPLP0 RPS14 RPS20 RRS1 RTN3 RUFY3 RYK S100A13 S100A14 S1PR1 SCGB1D2 SCN2B SCNM1 SEC23B SEC24A SEPTIN11 SEPTIN8 SETBP1 SETD2
SETX SF3B1 SF3B3 SGCB SGPL1 SHQ1 SI SIDT1 SIRT1 SLAMF8 SLC12A2 SLC25A13 SLC25A36 SLC31A1 SLC33A1 SLC35F2 SLC4A8 SLC60A2 SLC67A2 SLC7A1 SLITRK5 SMAD1 SMARCA4 SMS SNAPC1
SNORA3A SNORA65 SNX11 SOCS5 SORD SORL1 SORT1 SOX2 SOX3 SOX9 SP110 SPA17 SPCS3 SPDL1 SPG7 SPHAR SPHK2 SPON1 SPTSSA SRGAP3 SRPK1 SRSF1 SRSF10 SRSF8 SSPN
SSR3 SSRP1 SSX4B ST3GAL6 ST6GALNAC2 ST8SIA1 ST8SIA2 STARD13 STK24 STUM SULT1C2 SUPT20H SYK SYNCRIP SYNRG TARDBP TBC1D30 TBCC TBCD TBP TBX2 TBXA2R TCAF1 TCF3 TECPR2
TEF TFAM TFDP2 TFPI TGDS THADA THEM6 THEMIS2 TKT TLN1 TLR7 TMCO6 TMPRSS3 TNC TNFRSF1B TOP2A TOP3A TOP3BP1 TOR1A TPP2 TPRKB TPST2 TRAPPC11 TRAPPC12 TRIM13
TRIM16L TRIM22 TRMT1 TRPC6 TSNAXIP1 TSTD2 TTC28 TTC4 TTLL5 TUBBP5 TUBGCP3 TUT4 TXN2 TYK2 TYMS TZMP1 UBAP1 UBE2B UBE3A UCP2 UFL1 UGT2B28 UNC45A UNC5B UQCRC1
URB1 USO1 USP14 USP46 USP48 UST VCAM1 VCP VDAC1 VEGFA VEGFC VIPR2 VPS13B WAPL WDR13 WDR45B WDR47 WFDC1 WFDC2 WIPF1 XRCC4 XYLT1 YEATS4 YES1 YME1L1
ZBBX ZBED2 ZBED5 ZBED8 ZC3H4 ZFP30 ZFTRAF1 ZFYVE16 ZMYM1 ZMYM2 ZMYM4 ZMYND8 ZNF136 ZNF14 ZNF148 ZNF204P ZNF267 ZNF277 ZNF292 ZNF350 ZNF354A ZNF443 ZNF451 ZNF506 ZNF556
ZNF573 ZNF652 ZNHIT6 ZSCAN12 ZSCAN9
